Organism: Homo sapiens
Source: Probes & Drugs

Targets (4):
- TGM1 (transglutaminase 1): biochemical pActivity 5.0
- F13A1 (coagulation factor XIII A chain): covalent; biochemical pActivity 6.12
- TGM3 (transglutaminase 3): covalent
- TGM2 (transglutaminase 2): biochemical pActivity 6.8

Compound: PD139601
